Gene list: gliosis
Species: Mus musculus (genes given as human orthologs)
Database: Harmonizome dataset MPO Gene-Phenotype Associations
Description: The presence of gliosis in the central nervous system. (Human Phenotype Ontology, HP_0002171)
Link: http://www.informatics.jax.org/searches/Phat.cgi?id=MP:0002183
Set type: phenotype
Association: gene-phenotype associations from phenotyping studies of knockout mice
Measurement: association by various assays depending on phenotype

Genes (109):
RHO ERCC6 OGG1 TRIB2 DNAJC5 PDGFB PPARGC1A ATRN PPT1 PRNP CTSF BAD VAC14 CLN6 EN1 ATP1A3 TINF2 DNAI1 NOTCH3 DCR ASPA CERS1 ABHD12 INPP4A ALS2
HFE VPS13A HTRA2 GALC CANX MYO7A PSAP VCP ARSG GFAP VEGFA ACP2 AGA NDUFS4 NPC1 SPARCL1 MGAT5B SMPD1 ABCD1 OPA1 CNTF ERCC2 BCL2L11 KCNQ3 SCYL1
NTRK2 FSHR EPG5 FIG4 CNP VPS54 FOXJ1 CLCN3 ARSA DRD2 MGRN1 NFE2L2 GRN TSPAN2 LBR HAX1 PI4K2A GJC2 MFSD8 EEF1A2 COL4A1 CD40LG SP4 BID HSD17B4
ABCD2 CLN8 CLCN7 IL6 HTT NXNL1 LRRK2 JAM3 GLB1 STMN1 LGI1 CNTNAP2 LRP5 ADAMTS4 STAM PLP1 AFF1 COQ9 ALDH5A1 SPEF2 HPRT1 PRKAB1 COMMD3-BMI1 GBA1 CLN3
LTN1 ESR2 CX3CR1 NPAS4 CERS6 CAV1 ERCC8 DST APP
